# chloroplast thylakoid lumen

Organism: Homo sapiens
Source: Harmonizome dataset COMPARTMENTS Text-mining Protein Localization Evidence Scores
Set type: cellular component
Association: protein-cellular component associations from automated text-mining of biomedical literature
Measurement: association by text-mining

The cavity enclosed within the chloroplast thylakoid membrane. An example of this component is found in Arabidopsis thaliana. (Gene Ontology, GO_0009543)

Genes (11):
FKBP2, CNDP2, SCX, PIN1, SFTPB, FKBP1A, PPIA, PRDX5, TXN, NME3, NME4
